Organism: Candidozyma auris
Source: Gene Ontology annotations
Aspect: molecular function
Evidence codes: IEA electronic annotation

Genes annotated directly (3):
- B9J08_002202: enables, IEA
- CJI97_001140: enables, IEA
- CJI97_001580: enables, IEA

GO term: phosphate transmembrane transporter activity
Enables the transfer of phosphate ions from one side of a membrane to the other, up its concentration gradient. The transporter binds the solute and undergoes a series of conformational changes. Transport works equally well in either direction and is driven by a chemiosmotic source of energy. Secondary active transporters include symporters and antiporters.
Identifier: GO:0005315
Synonyms: inorganic phosphate transmembrane transporter activity
Parent terms: is a secondary active transmembrane transporter activity
